Organism: Bos taurus
Source: Gene Ontology annotations
Aspect: biological process
Evidence codes: IBA biological aspect of ancestor; IEA electronic annotation

Genes annotated directly (2):
- XRCC3 (X-ray repair cross complementing 3): involved in, IBA
- HELQ (helicase, POLQ like): involved in, IBA; IEA

Further genes annotated to more specific terms (4):
- BRCA2 (BRCA2 DNA repair associated)
- DMC1 (DNA meiotic recombinase 1)
- RAD51 (RAD51 recombinase)
- RAD51C (RAD51 paralog C)

GO term: double-strand break repair via synthesis-dependent strand annealing
SDSA is a major mechanism of double-strand break repair in mitosis which allows for the error-free repair of a double-strand break without the exchange of adjacent sequences. The broken DNA searches for and base pairs with a homologous region in an intact chromosome. DNA synthesis initiates from the 3' end of the invading DNA strand, using the intact chromosome as the template. Newly synthesized DNA is then displaced from the template and anneal with its complement on the other side of the double-strand break.
Identifier: GO:0045003
Parent terms: is a double-strand break repair via homologous recombination
Child terms with annotated genes: DNA recombinase assembly (4)
